GO0080030 methyl indole 3 acetate esterase activity
Homo sapiens, miEAA, miRWalk GO mature

microRNAs (5):
- hsa-miR-106b-5p
- hsa-miR-18a-3p
- hsa-miR-197-3p
- hsa-miR-26b-5p
- hsa-miR-92a-3p
